# LINC01011

Organism: Homo sapiens
Source: Enrichr library lncHUB lncRNA Co-Expression
Set type: genes whose expression correlates most with the named gene across public RNA-seq samples
Resource: https://amp.pharm.mssm.edu/lnchub/

Genes (100):
PHF1, LYRM9, SH2B1, FUZ, ZNF599, ZFP2, CFAP36, FMC1, LIPT1, CFAP70, ZSCAN18, NDUFAF3, RPL15, DBP, CUTA, DALRD3, TRIM52, ZNF135, MPV17, UPF3A, C20orf96, SNHG32, TMEM42, KAT8, CCDC24,
PCED1A, PFDN5, POLL, FAM47E, MTERF2, NME3, MAP3K12, CSTPP1, TMEM14C, CFAP68, INCA1, ZBED8, ABHD14A, GNPTG, BEX4, ZNF19, MORN4, WBP1, FBXL2, MPI, NPRL2, RNF5, INO80B-WBP1, LIAT1, BBS1,
TMEM219, LRRC27, EPM2AIP1, TCEA2, GABARAP, MSANTD2, IFT22, RHBDD2, NDUFA5, DXO, ARIH2OS, ZSCAN26, TMEM80, COA5, ZNF83, BBIP1, C11orf71, GTF2IRD2, METTL26, C10orf143, ZNF76, FAM228B, KLHDC9, ZNF540, SLC2A11,
GTF2IRD2B, P4HTM, ETFBKMT, HCFC1R1, CCDC30, ZBED11, FAM218A, ZNF580, EXD3, DNAJC4, PPP1R3E, CIRBP, NME5, ZMYND12, SERPINB6, DUSP28, ZNF487, LDOC1, DNAJC30, B9D1, FBXL9P, YPEL3, ZNF32, CDKL3, FAM219B
